Organism: Caenorhabditis elegans
Source: WormEnrichr library Phenotype GeneRIF Predicted zscore
Set type: genes predicted for the term from their co-expression with genes already linked to it

Genes (200):
let-2, unc-43, cmk-1, seb-3, pag-3, glb-25, fmil-1, Y54G2A.26, gbb-2, unc-2, unc-80, tba-5, lec-3, H10E21.5, ptl-1, jnk-1, F21C10.7, tmem-24, jip-1, rpy-1, inx-1, H10D18.5, C11E4.6, klc-2, gogo-1,
acy-1, dgk-1, cdh-1, wdr-62, nlg-1, feh-1, pitp-1, stn-1, qui-1, sng-1, unc-36, tax-6, sto-6, vab-10, rhgf-1, eps-8, lron-3, unc-79, F28E10.1, egl-8, lad-2, dys-1, VM106R.1, unc-68, ldb-1,
unc-58, dyn-1, rab-3, ccb-1, gpa-7, cdka-1, hif-1, mpz-1, egl-19, mig-6, pxn-2, K09F5.6, kcnl-2, bam-2, T23F2.2, hum-6, mrp-1, nlr-1, tmc-1, F32B5.7, tag-278, C02B10.3, unc-41, syg-2, plc-1,
unc-64, unc-1, rig-3, clip-1, unc-44, apa-2, lin-14, gldi-9, hum-4, casy-1, F10G8.8, grh-1, zoo-1, egl-10, nlp-8, unc-7, cal-4, lim-9, pat-12, F43B10.1, pat-2, mig-39, F54E4.3, klp-4, ctbp-1,
cest-19, nrx-1, gpb-1, zfh-2, T28D6.4, spc-1, bug-1, hlb-1, jph-1, dop-1, snt-3, DH11.5, H01G02.3, W03G11.4, gfrl-1, tln-1, ptp-3, hda-4, mfsd-6, nep-21, rbf-1, mca-3, nep-11, gbb-1, W05H12.1,
lgc-39, max-1, dig-1, dop-6, attf-4, zag-1, abts-3, rpm-1, sorb-1, unc-18, kin-1, nhr-1, unc-82, unc-10, prhg-1, unc-13, ddr-2, nep-2, shn-1, frm-3, rgs-6, unc-53, nep-26, T13H5.1, cpna-5,
pdl-1, Y64G10A.7, lev-10, emb-9, plx-2, atgp-1, slo-1, syg-1, C29H12.6, unc-73, rig-1, ZK265.7, sma-9, kin-2, sipa-1, fln-2, syd-1, deb-1, lgc-41, unc-9, dnbp-1, madd-2, egl-2, igcm-1, jac-1,
tns-1, lin-2, let-805, F57B7.2, unc-70, F10E7.9, exc-7, cfi-1, H11E01.3, ptp-1, aex-3, dyc-1, dep-1, unc-104, uig-1, madd-4, Y39G10AR.11, unc-75, gar-2, lam-2, ZK287.1, tpa-1, sue-1, B0198.3, unc-103

Gene list: nervous system morphology variant
